Gene list: oxygen response variant WBPhenotype:0000464
Species: Caenorhabditis elegans
Database: WormEnrichr library Phenotypes WormBase 2018
Set type: genes associated with a phenotype

Genes (15):
- ced-4 (Cell death protein 4)
- cysl-2 (Bifunctional L-3-cyanoalanine synthase/cysteine synthase)
- daf-16 (Forkhead box protein O)
- daf-2 (Insulin-like receptor subunit beta;Protein kinase domain-containing protein;receptor protein-tyrosine kinase)
- F22B5.4 (Mitochondrial cytochrome c oxidase subunit VIa)
- gcy-35 (Guanylate cyclase domain-containing protein;Soluble guanylate cyclase gcy-35)
- gcy-36 (Soluble guanylate cyclase gcy-36)
- hif-1 (Hypoxia-inducible factor 1;PAS domain-containing protein)
- M05D6.5 (HIG1 domain-containing protein)
- nhr-57 (Nuclear hormone receptor family member nhr-57)
- npr-1 (Neuropeptide receptor npr-1)
- paqr-2 (Adiponectin receptor protein)
- rars-1 (putative arginine--tRNA ligase, cytoplasmic)
- san-1 (BUB1 N-terminal domain-containing protein)
- sdha-1 (Succinate dehydrogenase)
